microRNA set: GO0043008 atp dependent protein binding
Species: Mus musculus
Database: miEAA, miRWalk GO mature

microRNAs (11):
mmu-miR-136-5p, mmu-miR-149-5p, mmu-miR-15a-5p, mmu-miR-181a-5p, mmu-miR-223-3p, mmu-miR-301b-3p, mmu-miR-324-3p, mmu-miR-340-5p, mmu-miR-425-5p, mmu-miR-758-3p, mmu-miR-9-5p
